Organism: Homo sapiens
Source: Enrichr library DSigDB
Set type: genes related to a drug: targets, kinase assay hits, perturbation signatures and literature links
Resource: http://tanlab.ucdenver.edu/DSigDB/DSigDBv1.0/

Genes (13):
- SRXN1 (sulfiredoxin 1)
- NFKBIA (NFKB inhibitor alpha)
- ZFAND2A (zinc finger AN1-type containing 2A)
- IKBKB (inhibitor of nuclear factor kappa B kinase subunit beta)
- MMP9 (matrix metallopeptidase 9)
- CXCL8 (C-X-C motif chemokine ligand 8)
- TNF (tumor necrosis factor)
- ATAD5 (ATPase family AAA domain containing 5)
- GCLC (glutamate-cysteine ligase catalytic subunit)
- POLK (DNA polymerase kappa)
- F11R (F11 receptor)
- IER3 (immediate early response 3)
- HMOX1 (heme oxygenase 1)

Set: IMD-0354 CTD 00004363
